Cell type: Pharyngeal arch mesenchyme cell, Skin
Species: Homo sapiens
Database: CellMarker 2.0
Papers: Hair-bearing human skin generated entirely from pluripotent stem cells. Nature 2020 (PMID 32494013)
Tissue: Skin
Condition: normal

Marker genes (2):
- DLX4 (distal-less homeobox 4): experiment (PMID 32494013)
- POSTN (periostin): experiment (PMID 32494013)
